# PD071083

Organism: Homo sapiens
Source: Probes & Drugs

Targets (11):
- HTR3B (5-hydroxytryptamine receptor 3B): biochemical pActivity 8.1
- HTR3A (5-hydroxytryptamine receptor 3A): biochemical pActivity 8.1
- CYP2D6 (cytochrome P450 family 2 subfamily D member 6 (gene/pseudogene)): biochemical pActivity 5.9
- FFP: biochemical pActivity 4.25
- CYP2C19 (cytochrome P450 family 2 subfamily C member 19): biochemical pActivity 6.0
- CYP1A2 (cytochrome P450 family 1 subfamily A member 2): biochemical pActivity 7.0
- CYP2C9 (cytochrome P450 family 2 subfamily C member 9): biochemical pActivity 4.7
- CASP7 (caspase 7): biochemical pActivity 4.6
- CYP3A4 (cytochrome P450 family 3 subfamily A member 4): biochemical pActivity 4.7
- MAPT (microtubule associated protein tau): biochemical pActivity 4.45
- CASP1 (caspase 1): biochemical pActivity 4.7
